Organism: Homo sapiens
Source: Enrichr library Rummagene transcription factors
Set type: gene sets mined from supplementary tables of open-access papers
Resource: https://rummagene.com/

Genes (23):
CBX3, DDX18, FARSA, HK2, HSPE1, IPO4, MCM4, MCM5, MRTO4, MYBBP1A, NDUFAF4, NOP16, NOP2, NOP56, PA2G4, PPAN, PPAN-P2RY11, PUS1, RRP12, RRP9, SORD, TMEM97, WDR43

Set: PMC7300007-41598 2020 66902 MOESM2 ESM.xlsx-HALLMARK MYC TARGETS V2-ID HALLMARK MYC TARGETS V2 Name MYC Targets Variant 2 MYC
Study: PMC7300007
